Congenital bullous ichthyosiform erythroderma
Homo sapiens, Human Phenotype Ontology gene annotations

An ichthyosiform abnormality of the skin that presents at birth or shortly thereafter with generalized erythema, blistering, erosions, and peeling. In the subsequent months, erythema and blistering improves but patients go on to develop hyperkeratotic scaling that is especially prominent along the joint flexures, neck, hands and feet.

Identifier: HP:0007475
Synonyms: Bullous congenital ichthyosiform erythroderma; Epidermolytic hyperkeratosis
Parent terms: is a Congenital ichthyosiform erythroderma

Genes with this phenotype in their diseases (3):
- KRT1 (keratin 1): Autosomal dominant epidermolytic ichthyosis (ORPHA:312, very frequent); epidermolytic ichthyosis (OMIM:113800)
- KRT10 (keratin 10): Autosomal dominant epidermolytic ichthyosis (ORPHA:312, very frequent); ichthyosis, annular epidermolytic 1 (OMIM:607602)
- KRT2 (keratin 2): superficial epidermolytic ichthyosis (OMIM:146800)

Genes in whose patients this phenotype was looked for and not seen (1):
- KRT16 (keratin 16): palmoplantar keratoderma, nonepidermolytic, focal 1 (OMIM:613000, 0/13)
